Gene set: GOBP_TRIGLYCERIDE_RICH_LIPOPROTEIN_PARTICLE_REMODELING
Species: Mus musculus
Database: MSigDB 2026.2.Mm, GO biological process
Description: triglyceride-rich lipoprotein particle remodeling
Exact source: GO:0034370

Members (15):
- Apoa5 (apolipoprotein A-V)
- Apoc3 (apolipoprotein C-III)
- Lipc (lipase C, hepatic type)
- Apoa4 (apolipoprotein A-IV)
- Angptl4 (angiopoietin-like 4)
- Apoa1 (apolipoprotein A-I)
- Apoa2 (apolipoprotein A-II)
- Gpihbp1 (GPI-anchored HDL-binding protein 1)
- Nr1h4 (nuclear receptor subfamily 1, group H, member 4)
- Angptl3 (angiopoietin-like 3)
- Lcat (lecithin cholesterol acyltransferase)
- Apoh (apolipoprotein H)
- Lpl (lipoprotein lipase)
- Apoe (apolipoprotein E)
- Apoc2 (apolipoprotein C2)
